Organism: Homo sapiens
Source: Probes & Drugs

Targets (10):
- GLA (galactosidase alpha): biochemical pActivity 5.45
- LEF: biochemical pActivity 4.5
- KMT2A (lysine methyltransferase 2A): biochemical pActivity 4.4
- RORC (RAR related orphan receptor C): biochemical pActivity 5.9
- STAT6 (signal transducer and activator of transcription 6): biochemical pActivity 4.6
- MEN1 (menin 1): biochemical pActivity 4.4
- KDM4E (lysine demethylase 4E): biochemical pActivity 5.45
- HPGD (15-hydroxyprostaglandin dehydrogenase): biochemical pActivity 5.2
- ALDH1A1 (aldehyde dehydrogenase 1 family member A1): biochemical pActivity 4.85
- TP53 (tumor protein p53): biochemical pActivity 6.6

Compound: CRLX101
